negative regulation of T cell homeostatic proliferation
Rattus norvegicus, Gene Ontology annotations

Any process that stops, prevents or reduces the rate or extent of resting T cell proliferation.

Identifier: GO:0046014
Synonyms: down regulation of T cell homeostatic proliferation; down-regulation of T cell homeostatic proliferation; downregulation of T cell homeostatic proliferation; negative regulation of resting T cell proliferation; negative regulation of T lymphocyte homeostatic proliferation; negative regulation of T-cell homeostatic proliferation
Parent terms: is a negative regulation of T cell proliferation; is a regulation of T cell homeostatic proliferation
Regulates: negatively regulates T cell homeostatic proliferation
Aspect: biological process
Evidence codes: ISO sequence orthology

Genes annotated directly (1):
- Cd24 (CD24 molecule): acts upstream of or within, ISO
